GO term: hair cycle process
Species: Mus musculus
Database: Gene Ontology annotations
Description: A multicellular organismal process involved in the cyclical phases of growth (anagen), regression (catagen), quiescence (telogen), and shedding (exogen) in the life of a hair; one of the collection or mass of filaments growing from the skin of an animal, and forming a covering for a part of the head or for any part or the whole of the body.
Identifier: GO:0022405
Parent terms: is a molting cycle process; part of hair cycle
Child terms with annotated genes: hair follicle development (99); hair follicle morphogenesis (40); hair follicle maturation (8)
Aspect: biological process
Evidence codes: IEA electronic annotation; IMP mutant phenotype; ISO sequence orthology

Genes annotated directly (9):
- Cdh3 (cadherin 3): involved in, IEA; ISO
- Ctnnb1 (catenin beta 1): acts upstream of or within, IMP PMID:11371349
- Ercc2 (excision repair cross-complementing rodent repair deficiency, complementation group 2): acts upstream of or within, IMP PMID:17020410
- Ext1 (exostosin glycosyltransferase 1): acts upstream of or within, IMP (part of skin development) PMID:25053416
- Farp2 (FERM, RhoGEF and pleckstrin domain protein 2): acts upstream of or within, IMP PMID:25340873
- Krtap21-1 (keratin associated protein 21-1): acts upstream of or within, IMP PMID:17151017
- Lrig1 (leucine-rich repeats and immunoglobulin-like domains 1): acts upstream of or within, IMP PMID:25340873
- Sox18 (SRY (sex determining region Y)-box 18): involved in, IEA; ISO
- Tspear (thrombospondin type laminin G domain and EAR repeats): acts upstream of or within, IMP PMID:27736875

Further genes annotated to more specific terms (93):
- Intu (inturned planar cell polarity protein)
- Dsg4 (desmoglein 4)
- Pdgfa (platelet derived growth factor, alpha)
- Inhba (inhibin beta-A)
- Krt71 (keratin 71)
- Celsr1 (cadherin, EGF LAG seven-pass G-type receptor 1)
- Rbpj (recombination signal binding protein for immunoglobulin kappa J region)
- Foxq1 (forkhead box Q1)
- Nf1 (neurofibromin 1)
- Lamc1 (laminin, gamma 1)
- Lgr5 (leucine rich repeat containing G protein coupled receptor 5)
- Lgr4 (leucine-rich repeat-containing G protein-coupled receptor 4)
- Zmpste24 (zinc metallopeptidase, STE24)
- Pias4 (protein inhibitor of activated STAT 4)
- Lrp4 (low density lipoprotein receptor-related protein 4)
- Egfr (epidermal growth factor receptor)
- Smo (smoothened, frizzled class receptor)
- Trps1 (transcriptional repressor GATA binding 1)
- Edaradd (EDAR associated via death domain)
- Pla2g10 (phospholipase A2, group X)
- Edar (ectodysplasin-A receptor)
- Gsdma3 (gasdermin A3)
- Sostdc1 (sclerostin domain containing 1)
- Tgfb2 (transforming growth factor, beta 2)
- Foxi3 (forkhead box I3)
- Dkk1 (dickkopf WNT signaling pathway inhibitor 1)
- Krt27 (keratin 27)
- Apcdd1 (adenomatosis polyposis coli down-regulated 1)
- Bcl2 (B cell leukemia/lymphoma 2)
- Rela (Rela proto-oncogene, NFKB subunit)
- Psen2 (presenilin 2)
- Nsdhl (NAD(P) dependent steroid dehydrogenase-like)
- Sos1 (SOS Ras/Rac guanine nucleotide exchange factor 1)
- Fuz (fuzzy planar cell polarity protein)
- Fzd3 (frizzled class receptor 3)
- Krt28 (keratin 28)
- Fzd6 (frizzled class receptor 6)
- Gli2 (GLI-Kruppel family member GLI2)
- Pum2 (pumilio RNA-binding family member 2)
- Sav1 (salvador family WW domain containing 1)
- Dicer1 (dicer 1, ribonuclease type III)
- Ngfr (nerve growth factor receptor (TNFR superfamily, member 16))
- Atp7a (ATPase, copper transporting, alpha polypeptide)
- Tfap2c (transcription factor AP-2, gamma)
- Nom1 (nucleolar protein with MIF4G domain 1)
- Shh (sonic hedgehog signaling molecule)
- Lhx2 (LIM homeobox protein 2)
- Hdac2 (histone deacetylase 2)
- Myo5a (myosin VA)
- Gorab (golgin, RAB6-interacting)
- Runx3 (runt related transcription factor 3)
- Krtap6-2 (keratin associated protein 6-2)
- Krt17 (keratin 17)
- Dbi (diazepam binding inhibitor)
- Trpc4ap (transient receptor potential cation channel, subfamily C, member 4 associated protein)
- Tmem79 (transmembrane protein 79)
- Foxe1 (forkhead box E1)
- Lama5 (laminin, alpha 5)
- Col6a1 (collagen, type VI, alpha 1)
- Dlx3 (distal-less homeobox 3)
- Hoxc13 (homeobox C13)
- Dsc1 (desmocollin 1)
- Fst (follistatin)
- Ctsl (cathepsin L)
- Sox21 (SRY (sex determining region Y)-box 21)
- Notch1 (notch 1)
- Naglu (alpha-N-acetylglucosaminidase (Sanfilippo disease IIIB))
- Fgfr2 (fibroblast growth factor receptor 2)
- Krt25 (keratin 25)
- Gnas (GNAS complex locus)
- Rhbdf2 (rhomboid 5 homolog 2)
- Alx4 (aristaless-like homeobox 4)
- Fgf7 (fibroblast growth factor 7)
- Vangl2 (VANGL planar cell polarity 2)
- Hdac1 (histone deacetylase 1)
- Nsun2 (NOL1/NOP2/Sun domain family member 2)
- Apc (APC, WNT signaling pathway regulator)
- Cd109 (CD109 antigen)
- Ldb1 (LIM domain binding 1)
- Sox9 (SRY (sex determining region Y)-box 9)
- Wnt10a (WNT family member 10A)
- Zdhhc21 (zinc finger, DHHC domain containing 21)
- Dnase1l2 (deoxyribonuclease 1-like 2)
- Foxn1 (forkhead box N1)
- Eda (ectodysplasin-A)
- Fgf10 (fibroblast growth factor 10)
- Runx1 (runt related transcription factor 1)
- Ldb2 (LIM domain binding 2)
- Trp63 (transformation related protein 63)
- Acvr1b (activin A receptor, type 1B)
- Tnfrsf19 (tumor necrosis factor receptor superfamily, member 19)
- Snai1 (snail family zinc finger 1)
- Igfbp5 (insulin-like growth factor binding protein 5)
